Organism: Danio rerio
Source: Alliance of Genome Resources disease annotations
Evidence codes: IEA electronic annotation

Associated genes (1):
- fgfr2 (fibroblast growth factor receptor 2): implicated via orthology, IEA based on FGFR2 (Hsa)

Further genes annotated to more specific terms (2):
- pora (P450 (cytochrome) oxidoreductase a)
- porb (P450 (cytochrome) oxidoreductase b)

Disease: Antley-Bixler syndrome
A craniosynostosis that is characterized by radiohumeral synostosis present from the perinatal period.
Identifier: DOID:0081289
Synonyms: Antley and Bixler's syndrome; Antley-Bixler syndrome phenotype; combined partial deficiency of 17-hydroxylase and 21-hydroxylase; multisynostotic osteodysgenesis; multisynostotic osteodysgenesis with fractures; multisynostotic osteodysgenesis with long bone fractures
Parent terms: is a steroid inherited metabolic disorder; is a syndrome; is a craniosynostosis
Child terms with annotated genes: Antley-Bixler syndrome with disordered steroidogenesis (2); Antley-Bixler syndrome without disordered steroidogenesis (1)
